MP_ABNORMAL_CIRCULATING_ASPARTATE_TRANSAMINASE_LEVEL
Mus musculus, MSigDB 2026.2.Mm, Mammalian Phenotype Ontology

any anomaly in the concentration in the blood of the enzyme which catalyzes the reversible transfer of an amine group from l-glutamic acid to oxaloacetic acid, forming alpha-ketoglutaric acid and l-aspartic acid

Exact source: MP:0000203

Members (410):
4933411K16Rik, 4933428G20Rik, Aak1, Aass, Abca16, Abca6, Abcb11, Abcb4, Abcc2, Abcg5, Abcg8, Acbd3, Acsm3, Adora2a, Agl, Agpat3, Aifm3, Ajap1, Aktip, Amfr, Amt, Ank1, Antkmt, Ap4e1, Ap4m1,
Apbb2, Aqp12, Arb2a, Arhgap29, Arhgef6, Arl14, Armc2, Asah1, Asl, Atf4, Atp13a3, Atp5mk, Atp7b, Atp8b1, Atxn3, Awat2, Bach2, Barx2, Baz2b, Bbs4, Bbs5, Bcr, Bltp3b, Bmal1, Bmp6,
Bpifb1, Bpnt1, Bscl2, C1qc, C1qtnf3, C3, Cabcoco1, Cabin1, Casp8, Cckar, Cd300ld, Cd300ld2, Cd33, Cdc42, Cdc42ep3, Cdkl2, Cebpa, Ces1d, Ces2a, Chd2, Chd7, Chfr, Chrnb2, Chst2, Cisd2,
Clcn1, Cldn23, Clec4g, Clpp, Cog2, Cog6, Cox14, Cox15, Cpd, Cpe, Crp, Csk, Csnk1g2, Ctdspl, Cth, Ctsa, Ctsd, Cwc22, Cyb561, Cyp19a1, Cyp1a1, Cyp27b1, Cyp2ab1, Cyp2c70, Cyp4b1,
Daam2, Dbn1, Dclk1, Ddit3, Dgat2l6, Dguok, Dhx9, Dmd, Dnai3, Dnajb14, Dnase1l2, Dner, Dnm1l, Dse, Dusp11, Dym, E2f6, Eea1, Eif4e3, Eif4g1, Elp6, Emg1, Epb41, Epb41l1, Epg5,
Eps8l2, Esrra, Fah, Fam163a, Fam199x, Fam3a, Fars2, Fbrs, Fbxo42, Fbxo48, Fcrl2, Ffar2, Fhip2b, Fkbp9, Fto, Ftsj1, Fuom, G0s2, G2e3, Gatm, Gba1, Gcdh, Ghrhr, Glmp, Glrb,
Gm1043, Gm26330, Gm5127, Gmeb2, Golga3, Gpat3, Gpn1, Gpr22, Gramd1c, Grtp1, Gsta4, H1f10, H1f8, H4c2, Hcfc2, Hddc3, Heph, Hexb, Hivep1, Hnf1a, Hnrnpd, Hook3, Hpcal1, Hs3st3a1, Hsd17b4,
Ide, Il20ra, Il22, Il2ra, Il6ra, Inhbb, Iqgap2, Irf6, Irgm1, Itch, Itgal, Jag1, Kazn, Kbtbd2, Kbtbd8, Kcnab3, Kcng4, Kctd9, Kif12, Kif21b, Klf7, Kpna1, Kremen1, Krtcap2, Lama1,
Lepr, Lif, Lman1, Lmna, Lrig1, Lrig3, Lrp6, Lrrk1, Ltbp1, Lum, Ly86, Lyar, Lyn, Lyplal1, Lyz3, Macroh2a1, Man2a1, Marchf6, Marcks, Mbip, Mc4r, Mcfd2, Mcidas, Mei4, Mfsd1,
Mfsd8, Miga2, Mipol1, Mir149, Mkrn2, Mlh1, Mmaa, Mmd, Morc3, Mpv17, Ms4a7, Mstn, Mtf1, Mthfd2, Myd88, Mynn, Nav2, Ncapd3, Nck1, Nf1, Nhlh2, Nmi, Noc4l, Nos2, Npcd,
Nr0b2, Nr1h3, Nr1h4, Nr2c2, Nrxn1, Nudt16l1, Nup62cl, Ociad2, Oma1, Or1e1c, Orm2, Otog, Otop1, P2ry14, Paox, Papola, Patj, Pcdh9, Pcdhgc3, Pdia4, Pdzd8, Pepd, Pex3, Pfas, Phactr1,
Phip, Phkb, Pi4k2a, Pik3c3, Pip4k2c, Pitpna, Pkig, Plag1, Plekhm1, Polr1d, Pon3, Pparg, Ppp1r9b, Prf1, Prkaa2, Prkcz, Prkd3, Prl7b1, Prom2, Pygl, Pygm, Rab23, Rab27a, Rab33b, Rab39b,
Ralgps1, Rasal3, Rdx, Rec8, Retreg3, Rhbdd3, Rhbdl1, Riok2, Rit1, Rnf10, Rnf126, Rnf168, Rnf208, Rwdd2a, Rxfp2, S100a14, S100a16, Sart1, Satb1, Sec31a, Secisbp2l, Septin14, Setd4, Setd6, Sfr1,
Sgta, Sh3bp2, Sh3gl2, Sidt2, Slbp, Slc25a21, Slc29a3, Slc30a8, Slc38a8, Slc46a1, Slc5a10, Slco3a1, Slitrk1, Smarca2, Sod2, Spmip9, Spo11, Spop, Spred1, Sqstm1, Srp9, Srxn1, St18, Stim1, Stk3,
Stoml2, Stx11, Susd6, Syngr2, Taf6, Tanc1, Tbc1d22a, Tcf20, Tex261, Tigd3, Tm6sf2, Tmc6, Tmem108, Tmem11, Tmem212, Tmem237, Tnfrsf1a, Tnip1, Tnks, Tomm6, Top2a, Trex1, Trim27, Trmo, Trmt10a,
Trp53bp2, Trub1, Tslp, Tulp3, Tysnd1, Uaca, Ubqln4, Ufl1, Unc93b1, Urm1, Usp54, Vcf1, Vgf, Vps13c, Vrk1, Vsig4, Wdr27, Wdr45, Wwox, Xk, Yod1, Zbtb20, Zbtb43, Zdhhc13, Zfp280d,
Zfp532, Zfp551, Zfp697, Zgrf1, Zhx3, Zkscan14, Zmat5, Zmpste24, Zmynd12, Zzef1
